microRNA set: secretory granule (GO:0030141)
Species: Rattus norvegicus
Database: miEAA, GO Annotations indirect mature

microRNAs (16):
- rno-miR-24-3p
- rno-miR-206-3p
- rno-miR-124-3p
- rno-miR-29b-3p
- rno-miR-298-5p
- rno-miR-10b-5p
- rno-miR-497-5p
- rno-let-7d-5p
- rno-miR-29c-3p
- rno-miR-150-5p
- rno-miR-134-5p
- rno-miR-1-3p
- rno-miR-200a-3p
- rno-miR-203a-3p
- rno-miR-29a-3p
- rno-miR-376b-5p
